Organism: Canis lupus familiaris
Source: Gene Ontology annotations
Aspect: biological process
Evidence codes: IEA electronic annotation; ISS sequence or structural similarity

Genes annotated directly (1):
- GNAT1 (G protein subunit alpha transducin 1): involved in, ISS (part of pinealocyte; part of pineal body)

Genes annotated directly: involved in, IEA (5):
GRK1, RP1, CRY1, AANAT, CRY2

Further genes annotated to more specific terms (131):
A0A8I3NG29, ACTR5, AQP1, ATOH7, ATR, BAK1, BCL3, BHLHE40, BRSK1, CABP4, CABP5, CACNA1F, CACNA2D4, CASP9, CAT, CCAR2, CCDC66, CCND1, CDKN2D, CEP250, CERS1, CHRD, CHRNB2, CNGB1, CPT1B,
CRIP1, CRTC1, DCT, DCUN1D3, DDB1, DDB2, DHX36, DSG1, DTL, EGFR, EIF2S1, ERCC1, ERCC4, ERCC5, ERCC8, FBXL3, FOXB1, GNAQ, GNAT2, GNAT3, GPR21, GPR52, GPR88, GPX1, GRM6,
GUCA1B, GUCY2F, H2AC25, HOXA1, ID2, IL12A, IL12B, INO80, MAP2K7, MAP3K20, MAP3K4, MAPK13, MEN1, METTL3, MFAP4, MMP1, MMP2, MMP3, MMP9, N4BP1, NEDD4, NLRP1, NOG, OPN1LW, OPN1SW,
OPN3, OPN4, OPN5, PARP1, PCLAF, PDE6B, PDE6C, PER1, PER2, PER3, PLN, POLD3, POLH, POLK, PPID, PPP1CA, PRCD, PRIMPOL, PRKAA1, PRKCD, RBM4B, RELA, RGR, RGS9BP, RHBDD1,
RHO, RPE65, RUVBL2, SCN11A, SDE2, SIK1, SIRT6, SLC24A4, SMPD1, SPRTN, STK11, SYNPO, TAFA2, TIMP1, TMEM161A, TP53, TP53I13, TRIM32, TRPM1, TULP1, TYR, U2AF1L4, UBE2B, USF1, USP1,
UVSSA, WRN, XPA, XPC, YY1, ZRANB3

GO term: response to light stimulus
Any process that results in a change in state or activity of a cell or an organism (in terms of movement, secretion, enzyme production, gene expression, etc.) as a result of a light stimulus, electromagnetic radiation of wavelengths classified as infrared, visible or ultraviolet light.
Identifier: GO:0009416
Parent terms: is a response to radiation
Child terms with annotated genes: visual behavior (9); response to UV (78); detection of light stimulus (28); response to blue light (4); response to light intensity (3); photoperiodism (18); photoresponse recovery (1); cellular response to light stimulus (58)
